Transcription factor: AEBP2 (AE binding protein 2)
Species: Homo sapiens
Database: ChEA3 tissue library, ovary
Content: genes co-expressed with the factor in samples of this tissue

Co-expressed genes (300):
GJC2, ATN1, CLDN9, SYS1, FZD10, ZSWIM4, ANKRD20A11P, EFEMP2, RFX1, RIPOR3, ZNF513, PFKL, NOD2, ADGRL1, FGF17, LCN8, LAMA5, FGFRL1, INF2, TMEM88, PRSS33, ANAPC5, EMC10, LRP3, ZIC1,
CACNA2D2, KCNJ12, SH3TC1, CICP14, ANP32E, OVOL3, RBBP8NL, PTGDS, PALM3, LRPAP1, ZNF316, IRAK2, IL4I1, ADAM8, TMEM25, SPEG, KCNT1, NTN3, RET, PTGER1, ZSCAN25, ANP32CP, BRD4, LCNL1, WDR6,
SLC2A6, ARID1B, MLC1, PLEKHF1, MEIS1, AVPR2, TCHH, XXCOS-LUCA11.5, ZNF568, UNC5B, MRI1, TPO, PER2, IDUA, CASZ1, AK8, MGAT3, CLIP3, COL6A1, NXNL1, CATSPERG, ACKR3, POM121L9P, TRIM46, CHAT,
ISLR, DTX2P1, ELOA3P, RP11-208G20.3, TNFRSF1A, PPP1R26P1, COPS7A, CICP3, MUC5B, RP11-697E2.7, RPTOR, LFNG, SHISAL2A, FAM43A, TSSK1B, ABHD16B, RHBDF1P1, INTS1, COL6A2, FCGBP, IFT122, RP11-735A19.3, SLC16A11, FSCN2, ESPN,
CLDN3, GAK, SSBP2, RASSF10, SDK2, CHST1, CTD-2105E13.6, ZNF663P, SLC12A7, POLR2I, PLXNA1, WFDC2, VWA2, CYP26C1, H4C14, BUD31, SNX21, CASTOR1, TSPAN32, OTUB1, PRDM15, PVALEF, NFIX, COA5, HACL2,
RP11-861L17.2, ULK1, NECTIN4, NEURL2, TSPEAR, AQP12B, NOTCH1, BTBD17, HS6ST1P1, WDR24, AHDC1, ZBTB46, NOTCH3, JAG2, PASK, CDH15, FNTB, FXYD6, CC2D1A, FIGNL2, LMX1B, TNFRSF25, CDKN1C, KCNJ9, DNASE1L2,
NCDN, MEX3A, NRIP2, PRDM16, RP11-578F21.2, TSC2, RENBP, ESCO1, H4C16, TAS1R1, MTCYBP18, SLC26A1, UTP3, CTD-2015B23.2, DTX4, H2AC18, CH507-9B2.5, MGRN1, TMPRSS3, FOXK1, RP11-706C16.13, PDGFA, LCN10, LRFN3, LRRTM1,
RUNX3, CTD-2192J16.24, LTC4S, FNDC11, FAM90A1, RP5-1100E15.4, LRP4, DSPP, HSPA6, DEGS2, PDZD4, NEU4, GAS1, RUNX1, DUSP29, ITGB4, ETV6, ZNF628, AC127070.1, SLC27A1, U82695.9, VSIG2, SLC25A47P1, TCEA2, LIMS2,
AC079112.1, EPS15L1, AC255093.2, SLCO1A2, RP11-62H7.2, LRP6, ADRA2C, PRSS22, TBC1D24, HSD11B2, MC1R, TTYH3, CRIPAK, SLC6A8, SLC6A10P, RP11-1195F20.7, DNAJC5, KIF1A, GDF5, PCNX3, IRF2BPL, YJU2B, TMEM175, PLXNA4, RHBDF1,
OSM, ICOSLG, KCNQ1, TSLIG3A, TMEM79, NOXA1, ACACB, MRPL55, ALG12, KRTAP12-4, ING4, RP5-877J2.1, SUSD2, MYO9B, METTL13, RBM38, WNT9A, SV2B, TULP3, CD9, SOX11, IGSF9B, TBL2, NCOR2, SLC6A13,
MIB2, CHFR, SLC35H1, B3GAT1, CELSR1, CD40, SCNN1D, ADORA2A, LMTK1, ACTL10, H2AC21, HMGN1P17, PRIMA1, RP11-21G15.1, FAM110B, CACNA1B, ABTB1, MCF2L, FBLN2, FERRY3, ZNF213, FOXO3B, PGAM2, MADCAM1, MFAP4,
VWF, GATD3, RAMP1, MRNIP, COL9A3, PML, FLG, DOK7, LLGL1, SACK1F, BOLA2P3, CFAP157, AUP1, SCG5, HINFP, LRRC71, TMEM86B, GIMAP3P, MYB, AQP12A, FBXL14, NACC1, FMOD, C14orf180, WFS1
